Organism: Xenopus tropicalis
Source: Xenbase phenotype annotations

Genes whose perturbation gives this phenotype (1):
- fgfr4 (fibroblast growth factor receptor 4): CRISPR PMID:30564136

Phenotype: decreased size of the presomitic mesoderm
An abnormal reduction in the size of the presomitic mesoderm.
Identifier: XPO:0128148
Synonyms: abnormally small presomitic mesoderm
